# PP cell, Pancreas

Organism: Homo sapiens
Source: CellMarker 2.0
Tissue: Pancreas
Condition: normal

Marker genes (1):
- PPY (pancreatic polypeptide): single-cell sequencing (PMID 28965763)

Cell Ontology: CL:0000696
Papers: Single-Cell Analysis of Human Pancreas Reveals Transcriptional Signatures of Aging and Somatic Mutation Patterns. Cell 2017 (PMID 28965763)
